# ceroid lipofuscinosis, neuronal, 6A

Organism: Homo sapiens
Source: GenCC gene-disease validity submissions

Genes (1):
- CLN6 (CLN6 transmembrane ER protein): strong (autosomal recessive, Genomics England PanelApp); strong (autosomal recessive, Labcorp Genetics (formerly Invitae)) PMID:19135028; definitive (autosomal recessive, Laboratory for Molecular Medicine); definitive (autosomal recessive, Myriad Women's Health); 1 more

Identifier: MONDO:0011144
